Organism: Rattus norvegicus
Source: Gene Ontology annotations
Aspect: molecular function
Evidence codes: EXP inferred from experiment; IBA biological aspect of ancestor; IDA direct assay; IEA electronic annotation; ISO sequence orthology; ISS sequence or structural similarity

Genes annotated directly (6):
- Slc38a2 (solute carrier family 38, member 2): enables, EXP PMID:10747860; EXP PMID:10859363
- Slc6a9 (solute carrier family 6 member 9): enables, IDA PMID:1534013; IDA PMID:16181645; IEA; ISO
- Slc6a19 (solute carrier family 6 member 19): enables, ISS; ISO
- Slc38a1 (solute carrier family 38, member 1): enables, IDA PMID:11692272; EXP PMID:12684517
- Slc38a4 (solute carrier family 38, member 4): enables, EXP PMID:11118514; ISO
- Slc6a5 (solute carrier family 6 member 5): enables, IDA PMID:8226790; IBA; ISO

GO term: glycine:sodium symporter activity
Enables the transfer of a solute or solutes from one side of a membrane to the other according to the reaction: glycine(out) + Na+(out) = glycine(in) + Na+(in).
Identifier: GO:0015375
Parent terms: is a neutral L-amino acid:sodium symporter activity; is a organic acid:sodium symporter activity; is a glycine transmembrane transporter activity
